microRNA set: mRNA cleavage and polyadenylation specificity factor complex
Species: Homo sapiens
Database: miEAA, miRPathDB GO Cellular component mature

microRNAs (3):
- hsa-miR-8084
- hsa-miR-92a-1-5p
- hsa-miR-30a-5p
